abnormality of monovalent inorganic cation homeostasis
Homo sapiens, Harmonizome dataset HPO Gene-Disease Associations

An abnormality of monovalent inorganic cation homeostasis. (Human Phenotype Ontology, HP_0010930)

Link: http://compbio.charite.de/hpoweb/showterm?id=HP:0010930
Set type: phenotype
Association: gene-phenotype associations by mapping disease genes to disease phenotypes
Measurement: association by data aggregation

Genes (47):
- AIP (AHR interacting HSP90 co-chaperone)
- AQP2 (aquaporin 2)
- ARNT2 (aryl hydrocarbon receptor nuclear translocator 2)
- AVPR2 (arginine vasopressin receptor 2)
- BMPR1A (bone morphogenetic protein receptor type 1A)
- BSND (barttin CLCNK type accessory subunit beta)
- CA12 (carbonic anhydrase 12)
- CACNA1D (calcium voltage-gated channel subunit alpha1 D)
- CACNA1S (calcium voltage-gated channel subunit alpha1 S)
- CASR (calcium sensing receptor)
- CLCNKA (chloride voltage-gated channel Ka)
- CLCNKB (chloride voltage-gated channel Kb)
- COL3A1 (collagen type III alpha 1 chain)
- CPOX (coproporphyrinogen oxidase)
- CTNS (cystinosin, lysosomal cystine transporter)
- CUL3 (cullin 3)
- CYP11B1 (cytochrome P450 family 11 subfamily B member 1)
- CYP11B2 (cytochrome P450 family 11 subfamily B member 2)
- DSG1 (desmoglein 1)
- ELP1 (elongator acetyltransferase complex subunit 1)
- FGFR1 (fibroblast growth factor receptor 1)
- HMBS (hydroxymethylbilane synthase)
- HSD11B2 (hydroxysteroid 11-beta dehydrogenase 2)
- INVS (inversin)
- KCNJ1 (potassium inwardly rectifying channel subfamily J member 1)
- KCNJ10 (potassium inwardly rectifying channel subfamily J member 10)
- KCNJ5 (potassium inwardly rectifying channel subfamily J member 5)
- KLHL3 (kelch like family member 3)
- LPIN1 (lipin 1)
- NR0B1 (nuclear receptor subfamily 0 group B member 1)
- NR3C2 (nuclear receptor subfamily 3 group C member 2)
- OCRL (OCRL inositol polyphosphate-5-phosphatase)
- PRF1 (perforin 1)
- RYR1 (ryanodine receptor 1)
- SARS2 (seryl-tRNA synthetase 2, mitochondrial)
- SCN4A (sodium voltage-gated channel alpha subunit 4)
- SCNN1A (sodium channel epithelial 1 subunit alpha)
- SCNN1B (sodium channel epithelial 1 subunit beta)
- SCNN1G (sodium channel epithelial 1 subunit gamma)
- SLC12A1 (solute carrier family 12 member 1)
- SLC12A3 (solute carrier family 12 member 3)
- SLC26A3 (solute carrier family 26 member 3)
- SLC2A2 (solute carrier family 2 member 2)
- SMAD4 (SMAD family member 4)
- STOM (stomatin)
- WNK1 (WNK lysine deficient protein kinase 1)
- WNK4 (WNK lysine deficient protein kinase 4)
